GO term: homocysteine desulfhydrase activity
Species: Homo sapiens
Database: Gene Ontology annotations
Description: Catalysis of the reaction: L-homocysteine + H2O = 2-oxobutanoate + hydrogen sulfide + NH4+ + H+.
Identifier: GO:0047982
Parent terms: is a carbon-sulfur lyase activity
Aspect: molecular function
Evidence codes: IEA electronic annotation

Genes annotated directly (1):
- CTH (cystathionine gamma-lyase): enables, IEA
